Organism: Rattus norvegicus
Source: Gene Ontology annotations
Aspect: biological process
Evidence codes: IEA electronic annotation; ISO sequence orthology

Genes annotated directly (3):
- Akap8 (A-kinase anchoring protein 8): involved in, IEA; ISO
- Akap8l (A-kinase anchoring protein 8 like): involved in, IEA; ISO
- Aurkb (aurora kinase B): involved in, IEA; ISO

Further genes annotated to more specific terms (48):
- Abcb1a (ATP binding cassette subfamily B member 1A)
- Arpp19 (cAMP-regulated phosphoprotein 19)
- Birc5 (baculoviral IAP repeat-containing 5)
- Brsk1 (BR serine/threonine kinase 1)
- Brsk2 (BR serine/threonine kinase 2)
- Calm1 (calmodulin 1)
- Calm2 (calmodulin 2)
- Calm3 (calmodulin 3)
- Ccdc57 (coiled-coil domain containing 57)
- Ccna2 (cyclin A2)
- Ccnb2 (cyclin B2)
- Ccny (cyclin Y)
- Cdc25a
- Cdc25b
- Cdc25c
- Cdc5l
- Cdk1 (cyclin-dependent kinase 1)
- Cdk10 (cyclin-dependent kinase 10)
- Cdk14 (cyclin-dependent kinase 14)
- Cdk2 (cyclin dependent kinase 2)
- Cdk4 (cyclin-dependent kinase 4)
- Cdk6 (cyclin-dependent kinase 6)
- Chek1 (checkpoint kinase 1)
- Chek2 (checkpoint kinase 2)
- Cit (citron rho-interacting serine/threonine kinase)
- Dbx2 (developing brain homeobox 2)
- Ensa (endosulfine alpha)
- Fbxl15 (F-box and leucine-rich repeat protein 15)
- Fbxl7 (F-box and leucine-rich repeat protein 7)
- Foxm1 (forkhead box M1)
- Gadd45a (growth arrest and DNA-damage-inducible, alpha)
- Kat14 (lysine acetyltransferase 14)
- Kdm8 (lysine demethylase 8)
- Khdrbs1 (KH RNA binding domain containing, signal transduction associated 1)
- Lats1 (large tumor suppressor kinase 1)
- Mastl (microtubule associated serine/threonine kinase-like)
- Ndc80 (NDC80 kinetochore complex component)
- Nes (nestin)
- Plcb1 (phospholipase C beta 1)
- Plk1 (polo-like kinase 1)
- Ppm1d (protein phosphatase, Mg2+/Mn2+ dependent, 1D)
- Skp2 (S-phase kinase associated protein 2)
- Taf2 (TATA-box binding protein associated factor 2)
- Tpd52l1 (TPD52 like 1)
- Ube2a (ubiquitin-conjugating enzyme E2A)
- Ush1c (USH1 protein network component harmonin)
- Usp22 (ubiquitin specific peptidase 22)
- Wnt10b (Wnt family member 10B)

GO term: cell cycle G2/M phase transition
The cell cycle process by which a cell in G2 phase commits to M phase.
Identifier: GO:0044839
Parent terms: is a cell cycle phase transition
Child terms with annotated genes: G2/M transition of mitotic cell cycle (46); G2/MI transition of meiotic cell cycle (2)
